Hyperlipoproteinemia Type II
Homo sapiens, Comparative Toxicogenomics Database

Identifier: MESH:D006938

Marker or mechanism genes (13):
- ABCA1 (ATP binding cassette subfamily A member 1): PMID 16030523
- APOA2 (apolipoprotein A2): PMID 12522687
- APOA4 (apolipoprotein A4): PMID 16030523
- APOB (apolipoprotein B): PMID 10952765
- APOC3 (apolipoprotein C3): PMID 16030523
- APOE (apolipoprotein E): PMID 16030523
- CETP (cholesteryl ester transfer protein): PMID 16030523
- HMGCR (3-hydroxy-3-methylglutaryl-CoA reductase): PMID 12477733
- LDLR (low density lipoprotein receptor): PMID 10952765, 11600564, 12009418, 12477733, 12522687
- LIPC (lipase C, hepatic type): PMID 16030523
- LPL (lipoprotein lipase): PMID 16030523
- PON1 (paraoxonase 1): PMID 16030523, 16238680
- PON2 (paraoxonase 2): PMID 16030523
